GO term: negative regulation of DNA-templated DNA replication
Species: Homo sapiens
Database: Gene Ontology annotations
Description: Any process that stops, prevents, or reduces the frequency, rate or extent of DNA-dependent DNA replication.
Identifier: GO:2000104
Synonyms: negative regulation of DNA-dependent DNA replication
Parent terms: is a negative regulation of DNA replication; is a regulation of DNA-templated DNA replication
Regulates: negatively regulates DNA-templated DNA replication
Child terms with annotated genes: negative regulation of DNA-templated DNA replication initiation (1); negative regulation of DNA endoreduplication (1); replication fork arrest (3); negative regulation of mitochondrial DNA replication (1); negative regulation of DNA strand resection involved in replication fork processing (1); negative regulation of nuclear cell cycle DNA replication (2)
Aspect: biological process
Evidence codes: IDA direct assay; NAS non-traceable author statement

Genes annotated directly (7):
- GMNN (geminin DNA replication inhibitor): involved in, IDA PMID:19906994
- ELOB (elongin B): involved in, NAS PMID:22649776
- ELOC (elongin C): involved in, NAS PMID:22649776
- CUL2 (cullin 2): involved in, NAS PMID:22649776
- LRR1 (leucine rich repeat protein 1): involved in, NAS PMID:22649776
- CDT1 (chromatin licensing and DNA replication factor 1): involved in, IDA PMID:19906994
- RBX1 (ring-box 1): involved in, NAS PMID:22649776

Complexes and other annotated entities (2):
- CDT1-Geminin complex: involved in, IDA PMID:19906994
- LRR1-Elongin C-Elongin B E3 ubiquitin ligase complex: involved in, NAS PMID:22649776

Further genes annotated to more specific terms (7):
BCL6, DYNLL1, FBXO5, LIG3, SLFN11, TIMELESS, TIPIN
